GO term: detection of mechanical stimulus involved in sensory perception of pain
Species: Gallus gallus
Database: Gene Ontology annotations
Description: The series of events involved in the perception of pain in which a mechanical stimulus is received and converted into a molecular signal.
Identifier: GO:0050966
Synonyms: perception of pain, detection of mechanical stimulus; perception of pain, sensory detection of mechanical stimulus; perception of pain, sensory transduction of mechanical stimulus; sensory detection of mechanical stimulus during perception of pain; sensory transduction of mechanical stimulus during perception of pain
Parent terms: is a detection of mechanical stimulus involved in sensory perception; part of sensory perception of pain
Aspect: biological process
Evidence codes: IEA electronic annotation

Genes annotated directly (2):
- TMEM120A (transmembrane protein 120A): involved in, IEA
- KCNA1 (potassium voltage-gated channel subfamily A member 1): involved in, IEA
